Organism: Rattus norvegicus
Source: miEAA, GO Annotations indirect mature

microRNAs (6):
- rno-miR-34a-5p
- rno-miR-9a-5p
- rno-miR-200a-3p
- rno-miR-93-5p
- rno-miR-140-5p
- rno-miR-138-5p

microRNA set: protein depropionylation (GO:0106230)
